Organism: Homo sapiens
Source: ChEA3 tissue library, adipose
Content: genes co-expressed with the factor in samples of this tissue

Co-expressed genes (300):
AC079355.1, SCRT1, FOXN1, OPN1MW, FAM90A27P, EPS8L3, ODF4, USP17L24, USP17L25, USP17L26, KNCN, CHRNA4, SCRT2, ACTL6B, PSMB11, SPATA31A1, LLNLR-304A6.2, SPATA31A5, KCNH4, KCNT1, FKBP4P7, PAX2, AC114783.1, RSPO4, GNG13,
CREB3L3, ZAN, GOLGA8G, KIR2DL5A, GSX1, POM121L6P, MTND5P31, EPHA8, PROKR2, CGB7, GOLGA6L2, SPMAP2, NXF5, INHBC, RP11-342M3.2, RP11-794P6.2, ACTL9, MUC2, RP3-407E4.3, TP53TG3E, USP17L14P, APOC2, FAM131C, OTX1, NPBWR2,
KLK15, PLA2G2F, GPR179, SLC34A1, SLC22A8, CBX1P5, GRID2IP, FOXI2, GGT3P, COL2A1, FOXB1, JPH4, KRTAP10-8, PNMA5, SSX2, DDX11L16, RP11-98J23.1, PRR36, SLC47A2, FOXP3, CAPN13, CACNA1B, KLK4, ASCL1, GRM4,
SYT3, MUC6, CARMIL2, FAM27D1, CPNE6, REXO1L6P, OR5BD1P, SLC6A11, MUC4, KCNC1, HOXB1, MUC5B, KCNJ9, DNM1P31, HTR6, GARIN5B, AC026369.1, KRTAP10-10, ATP6V0CP1, SULT2B1, GRM2, HTR3C, SLC23A1, HCN4, RP11-75A9.1,
RP11-989E6.11, RP11-395L14.13, PGLYRP2, TEX13B, MUC12, CT476828.21, CT476828.5, CTC-459F4.7, OR10P1, SCGB2B2, TMEM179, PAX4, DNM1P34, GOLGA6L3P, C10orf71, B3GNT6, RP11-823P9.3, KLK14, ODAD1, IL13, RTP5, RP11-104H15.12, OTOG, VRTN, TULP1,
SPATA31E3P, GFY, U82671.8, PLK5, IGFN1, DKKL1, FEV, U82695.5, CTC-281F24.5, RP11-1023L17.2, AC069513.1, GNAT1, TMEM235, CARMIL3, AVPR1B, TP53AIP1, SLC6A3, ZDHHC22, ST8SIA2, CELF3, KRT16P1, SPATA31B1P, ABC13-47488600E17.1, GOLGA6L17P, CYP11B1,
FBN3, CROCC2, SLC29A4P2, PRSS45P, SIAH3, MUC3A, SLC6A7, MFRP, EMX1, USP17L11, DLX4, KRT42P, RP11-599B13.9, RP11-93M12.1, SALL1P1, CACNA1F, KRTAP10-11, ONECUT1, RTBDN, DAO, PALM3, P2RX2, KEL, TMPRSS6, GRIK4,
MTCO2P23, FGD5P1, ACTL8, PRSS27, ODAD3, CCDC33, GAB4, NCAN, MTND6P8, MUC17, TBC1D27P, GPR148, RP11-483E23.2, ACTL7B, RP11-24M17.5, AC092933.4, RP1L1, LHFPL4, CACNG8, HCG19P, AC009299.4, GOLGA6L6, RP11-169D4.4, MRE11P1, SLC28A1,
TTLL8, POM121L7P, KRT127P, MAPK4, WFIKKN1, CFAP99, ASIC4, RBBP8NL, ALG3P1, RP11-797H7.1, NUTM2HP, RP11-404K5.2, GOLGA6D, NXF2B, PNCK, SAXO5, IL9RP2, LL0XNC01-16G2.1, PRR30, MSLNL, ACTL11P, GFI1B, USP17L17, COX6B2, RP11-632K20.6,
AC105339.1, WDR38, TARM1, IGLON5, ADGRB1, RP11-692E14.1, GOLGA6L1, FAM169BP, BSND, DNM1P50, KRTAP10-3, SMTNL1, AC008132.13, TEX28, SRRM1P3, CATSPER1, SLC12A3, CYP2F1, PRRT1, LAG3, TBX6, USP17L23, KIAA0319, PSORS1C1, CCDC27,
TUBB4A, RP11-432M8.5, CICP20, TMEM91, FGF22, PLA2G4D, IGDCC3, B4GALNT3, RP11-21G15.1, BPIFA4P, KIR2DP1, FAM221B, TFAP2D, AQP6, C3P1, LINGO4, RP11-702C7.2, SDK2, POM121L3P, POM121B, USH1G, KLHL35, NR5A1, BEGAIN, STYXL2,
DNAJB8, DPYSL5, GGT1, CASP14, RASGEF1A, REXO1L1P, ERVW-2, SLC22A7, KLK2, MUC5AC, CYP2A13, SPACA6, LMTK3, GPR55, MAGIX, CALB1, C19orf84, INSRR, OR7E11P, SACK1C, OR8D1, CATSPERG, SPATC1, KRT126P, LRRD1

Transcription factor: SOHLH1 (spermatogenesis and oogenesis specific basic helix-loop-helix 1)
